RASAL3 (Homo sapiens): relations recorded in curated interaction databases

RASAL3 interacts with AMOTL2 (IntAct/BioGRID) [PMID 32296183]; BEGAIN (IntAct/BioGRID) [PMID 32296183]; BRD3 (BioGRID) [PMID 31753913]; CCDC102B (IntAct/BioGRID) [PMID 32296183]; CCDC136 (BioGRID) [PMID 32296183]; CDR2L (IntAct/BioGRID) [PMID 32296183]; DEF6 (IntAct/BioGRID) [PMID 32296183]; HNRNPK (IntAct/BioGRID) [PMID 32296183]; HOMER1 (IntAct/BioGRID) [PMID 32296183]; KHDRBS3 (IntAct/BioGRID) [PMID 32296183]; KRT27 (IntAct/BioGRID) [PMID 32296183]; MAP1LC3A (IntAct/BioGRID) [PMID 35044719]; MAP1LC3B (IntAct/BioGRID) [PMID 35044719]; MTUS2 (IntAct/BioGRID) [PMID 32296183]; NTAQ1 (IntAct/BioGRID) [PMID 32296183]; PICK1 (IntAct/BioGRID) [PMID 32296183]; PPP1R13B (IntAct/BioGRID) [PMID 32296183]; PRKAA2 (IntAct/BioGRID) [PMID 32296183]; RABGEF1 (IntAct/BioGRID) [PMID 32296183]; RASD1 (IntAct/BioGRID) [PMID 32296183]; RIGI (BioGRID) [PMID 32513696]; SNRPA (IntAct/BioGRID) [PMID 32296183]; TP53BP2 (BioGRID) [PMID 32296183]; WASF3 (IntAct/BioGRID) [PMID 32296183]; WNK1 (IntAct) [PMID 20936779].
RASAL3 interacts with YWHAE (IntAct/BioGRID) [PMID 20936779]; YWHAZ (BioGRID) [PMID 20936779]; ZRANB1 (IntAct/BioGRID) [PMID 32296183].